Organism: Rattus norvegicus
Source: Reactome, Enrichment Map gene sets
Note: members projected from human orthologs

Genes (19):
- Pex12 (peroxisomal biogenesis factor 12)
- Gdap1 (ganglioside-induced differentiation-associated-protein 1)
- Pxmp2 (peroxisomal membrane protein 2)
- Abcd2 (ATP binding cassette subfamily D member 2)
- Pex19 (peroxisomal biogenesis factor 19)
- Pxmp4 (peroxisomal membrane protein 4)
- Abcd3 (ATP binding cassette subfamily D member 3)
- Abcd1 (ATP binding cassette subfamily D member 1)
- Pex3 (peroxisomal biogenesis factor 3)
- Atad1 (ATPase family, AAA domain containing 1)
- Pex2 (peroxisomal biogenesis factor 2)
- Acbd5 (acyl-CoA binding domain containing 5)
- Fis1 (fission, mitochondrial 1)
- Aldh3a2 (aldehyde dehydrogenase 3 family, member A2)
- Pex14 (peroxisomal biogenesis factor 14)
- Pex16 (peroxisomal biogenesis factor 16)
- Pex13 (peroxisomal biogenesis factor 13)
- Pex11b (peroxisomal biogenesis factor 11 beta)
- Pex26 (peroxisomal biogenesis factor 26)

Pathway: Class I peroxisomal membrane protein import
Identifier: R-RNO-9603798.1
